Organism: Danio rerio
Source: Alliance of Genome Resources disease annotations
Evidence codes: IEA electronic annotation

Associated genes (1):
- wls (Wnt ligand secretion mediator): implicated via orthology, IEA based on WLS (Hsa)

Disease: Zaki syndrome
A syndrome characterized by developmental delay, progressive microcephaly, short stature, and dysmorphic features including sparse scalp hair, cupped ears, wide nose and mouth, short philtrum, and high-arched palate that has material basis in homozygous or compound heterozygous mutation in the WLS gene on chromosome 1p31.3. Additional variable features may include ocular, skeletal, cardiac, and renal anomalies.
Identifier: DOID:0070473
Synonyms: MICROCEPHALY, PROGRESSIVE, WITH DEVELOPMENTAL DELAY, CUPPED EARS, AND DYSMORPHIC FEATURES; WLS-RELATED CONDITION; WLS SYNDROME; ZKS
Parent terms: is a autosomal recessive disease; is a microcephaly; is a syndrome; is a Congenital Abnormalities; is a Dwarfism; is a Developmental Disabilities
